FAM13C
Homo sapiens, miEAA, NPInter mature

microRNAs (98):
- hsa-miR-101-3p
- hsa-miR-105-3p
- hsa-miR-1200
- hsa-miR-1244
- hsa-miR-1245a
- hsa-miR-126-3p
- hsa-miR-1262
- hsa-miR-1263
- hsa-miR-1278
- hsa-miR-136-3p
- hsa-miR-138-2-3p
- hsa-miR-139-3p
- hsa-miR-141-3p
- hsa-miR-144-3p
- hsa-miR-150-3p
- hsa-miR-154-3p
- hsa-miR-15b-3p
- hsa-miR-16-1-3p
- hsa-miR-16-2-3p
- hsa-miR-195-3p
- hsa-miR-200a-3p
- hsa-miR-200b-3p
- hsa-miR-203a-3p
- hsa-miR-204-5p
- hsa-miR-205-3p
- hsa-miR-2053
- hsa-miR-2054
- hsa-miR-20a-3p
- hsa-miR-211-5p
- hsa-miR-222-3p
- hsa-miR-224-3p
- hsa-miR-302c-3p
- hsa-miR-3074-3p
- hsa-miR-30a-3p
- hsa-miR-30b-3p
- hsa-miR-30c-1-3p
- hsa-miR-30d-3p
- hsa-miR-30e-3p
- hsa-miR-3115
- hsa-miR-3121-3p
- hsa-miR-3125
- hsa-miR-3143
- hsa-miR-3145-3p
- hsa-miR-3153
- hsa-miR-3163
- hsa-miR-3190-5p
- hsa-miR-33a-3p
- hsa-miR-33b-3p
- hsa-miR-363-3p
- hsa-miR-367-3p
- hsa-miR-369-3p
- hsa-miR-371a-3p
- hsa-miR-373-3p
- hsa-miR-374a-3p
- hsa-miR-374b-3p
- hsa-miR-378a-3p
- hsa-miR-380-3p
- hsa-miR-409-3p
- hsa-miR-4282
- hsa-miR-4307
- hsa-miR-448
- hsa-miR-452-3p
- hsa-miR-466
- hsa-miR-487a-3p
- hsa-miR-493-3p
- hsa-miR-497-3p
- hsa-miR-513a-3p
- hsa-miR-516a-3p
- hsa-miR-516b-3p
- hsa-miR-522-3p
- hsa-miR-542-3p
- hsa-miR-543
- hsa-miR-548c-3p
- hsa-miR-548n
- hsa-miR-548v
- hsa-miR-573
- hsa-miR-582-3p
- hsa-miR-586
- hsa-miR-590-3p
- hsa-miR-616-3p
- hsa-miR-623
- hsa-miR-624-3p
- hsa-miR-633
- hsa-miR-643
- hsa-miR-655-3p
- hsa-miR-656-3p
- hsa-miR-7-1-3p
- hsa-miR-7-2-3p
- hsa-miR-744-3p
- hsa-miR-770-5p
- hsa-miR-875-3p
- hsa-miR-888-3p
- hsa-miR-891b
- hsa-miR-892a
- hsa-miR-935
- hsa-miR-938
- hsa-miR-942-5p
- hsa-miR-96-3p
